Organism: Danio rerio
Source: FishEnrichr library Phenotype GeneRIF
Set type: genes linked to the term through PubMed papers that mention both

Genes (10):
alcama, alcamb, cyfip2, efnb2a, gnrh3, igf2bp1, islr2, prune2, rb1, sema3d

Gene list: optic tract
